Gene list: 18812439-Table2
Species: Homo sapiens
Database: Harmonizome dataset GeneSigDB Published Gene Signatures
Study: PMID:18812439
Link: http://genesigdb.org/genesigdb/signaturedetail.jsp?signatureId=18812439-Table2
Set type: PubMedID
Association: gene-PubMedID associations by PubMedID of publication reporting gene signature
Measurement: association by data aggregation

Genes (31):
- CDK6 (cyclin dependent kinase 6)
- RAB1B (RAB1B, member RAS oncogene family)
- RAB18 (RAB18, member RAS oncogene family)
- ADARB1 (adenosine deaminase RNA specific B1)
- USP33 (ubiquitin specific peptidase 33)
- RASA1 (RAS p21 protein activator 1)
- RASD1 (ras related dexamethasone induced 1)
- MIR31 (microRNA 31)
- TPD52L2 (TPD52 like 2)
- TARBP2 (TARBP2 subunit of RISC loading complex)
- JADE2 (jade family PHD finger 2)
- RAI2 (retinoic acid induced 2)
- CYP19A1 (cytochrome P450 family 19 subfamily A member 1)
- MIR497 (microRNA 497)
- RAB14 (RAB14, member RAS oncogene family)
- SLITRK3 (SLIT and NTRK like family member 3)
- RAP1A (RAP1A, member of RAS oncogene family)
- MIR21 (microRNA 21)
- TNFSF11 (TNF superfamily member 11)
- ARRB2 (arrestin beta 2)
- RAP2C (RAP2C, member of RAS oncogene family)
- MIR335 (microRNA 335)
- MIR155 (microRNA 155)
- RAB22A (RAB22A, member RAS oncogene family)
- PAWR (pro-apoptotic WT1 regulator)
- CEP164 (centrosomal protein 164)
- ADRB2 (adrenoceptor beta 2)
- MMP16 (matrix metallopeptidase 16)
- TNFRSF21 (TNF receptor superfamily member 21)
- CTDSPL (CTD small phosphatase like)
- MCL1 (MCL1 apoptosis regulator, BCL2 family member)
